Pathway: hepatitis C pathway
Species: Rattus norvegicus
Database: Rat Genome Database Pathway Ontology annotations
Description: The hepatitis C virus is the causative agent of hepatitis C, a chronic liver disease in humans. The virus interferes with several signaling and regulatory pathways in the host cells.
Identifier: PW:0001055
Synonyms: chronic hepatitis C pathway; hepatitis C infection pathway; hepatitis C virus infection pathway; hepatitis nonA nonB pathway; NANBH pathway; Viral hepatitis C pathway
Parent terms: is a infectious disease pathway
Evidence codes: IEA electronic annotation

Genes annotated directly: IEA from KEGG (121):
- Cldn9 (claudin 9)
- Nr1h3 (nuclear receptor subfamily 1, group H, member 3)
- Cd81 (Cd81 molecule)
- Ifna5 (interferon, alpha 5)
- Rig1 (RNA sensor RIG-1)
- Mapk3 (mitogen activated protein kinase 3)
- Mapk1 (mitogen activated protein kinase 1)
- Pik3cb (phosphatidylinositol-4,5-bisphosphate 3-kinase, catalytic subunit beta)
- Mapk12 (mitogen-activated protein kinase 12)
- Cldn16 (claudin 16)
- Ocln (occludin)
- Ldlr (low density lipoprotein receptor)
- Ifnar1 (interferon alpha and beta receptor subunit 1)
- Pik3r2 (phosphoinositide-3-kinase regulatory subunit 2)
- Stat2 (signal transducer and activator of transcription 2)
- Sos1 (SOS Ras/Rac guanine nucleotide exchange factor 1)
- Ifna1 (interferon, alpha 1)
- Cldn2 (claudin 2)
- Ripk1 (receptor interacting serine/threonine kinase 1)
- Tnfrsf1a (TNF receptor superfamily member 1A)
- Cldn3 (claudin 3)
- Egf (epidermal growth factor)
- Ppp2cb (protein phosphatase 2 catalytic subunit beta)
- Rxra (retinoid X receptor alpha)
- Nras (NRAS proto-oncogene, GTPase)
- Eif3e (eukaryotic translation initiation factor 3 subunit E)
- Pik3ca (phosphatidylinositol-4,5-bisphosphate 3-kinase, catalytic subunit alpha)
- Cldn1 (claudin 1)
- Ppp2ca (protein phosphatase 2 catalytic subunit alpha)
- Gsk3b (glycogen synthase kinase 3 beta)
- Tp53 (tumor protein p53)
- Rela (RELA proto-oncogene, NF-kB subunit)
- Ppara (peroxisome proliferator activated receptor alpha)
- Nfkb1 (nuclear factor kappa B subunit 1)
- Traf6 (TNF receptor associated factor 6)
- Cldn15 (claudin 15)
- Ifit1 (interferon-induced protein with tetratricopeptide repeats 1)
- Mapk8 (mitogen-activated protein kinase 8)
- Mapk11 (mitogen-activated protein kinase 11)
- Mapk10 (mitogen activated protein kinase 10)
- Pias4 (protein inhibitor of activated STAT, 4)
- Oas2 (2'-5' oligoadenylate synthetase 2)
- Egfr (epidermal growth factor receptor)
- Ppp2r2c (protein phosphatase 2, regulatory subunit B, gamma)
- Pias3 (protein inhibitor of activated STAT, 3)
- Pik3r5 (phosphoinositide-3-kinase, regulatory subunit 5)
- Ifna2 (interferon alpha 2)
- Oas1b (2-5 oligoadenylate synthetase 1B)
- Tlr3 (toll-like receptor 3)
- Cldn11 (claudin 11)
- Eif2ak3 (eukaryotic translation initiation factor 2 alpha kinase 3)
- Cldn20 (claudin 20)
- Cldn23 (claudin 23)
- Cldn4 (claudin 4)
- Ifnb1 (interferon beta 1)
- Cldn10 (claudin 10)
- Ikbkb (inhibitor of nuclear factor kappa B kinase subunit beta)
- Eif2ak4 (eukaryotic translation initiation factor 2 alpha kinase 4)
- Kras (KRAS proto-oncogene, GTPase)
- Akt1 (AKT serine/threonine kinase 1)
- Oas1a (2'-5' oligoadenylate synthetase 1A)
- Rnasel (ribonuclease L)
- Pik3r3 (phosphoinositide-3-kinase regulatory subunit 3)
- Cdkn1a (cyclin-dependent kinase inhibitor 1A)
- Irf1 (interferon regulatory factor 1)
- Pdk1 (pyruvate dehydrogenase kinase 1)
- Ikbkg (inhibitor of nuclear factor kappa B kinase regulatory subunit gamma)
- Irf7 (interferon regulatory factor 7)
- Ppp2r1b (protein phosphatase 2 scaffold subunit A beta)
- Mapk13 (mitogen activated protein kinase 13)
- Grb2 (growth factor receptor bound protein 2)
- Oas3 (2'-5'-oligoadenylate synthetase 3)
- Pik3r1 (phosphoinositide-3-kinase regulatory subunit 1)
- Cldn17 (claudin 17)
- Traf2 (Tnf receptor-associated factor 2)
- Ppp2r2d (protein phosphatase 2, regulatory subunit B, delta)
- Ifit1bl (interferon-induced protein with tetratricopeptide repeats 1B-like)
- Ppp2r2a (protein phosphatase 2, regulatory subunit B, alpha)
- Raf1 (Raf-1 proto-oncogene, serine/threonine kinase)
- Ifna4l1 (interferon, alpha 4 like 1)
- Ppp2r1a (protein phosphatase 2 scaffold subunit A alpha)
- Ikbke (inhibitor of nuclear factor kappa B kinase subunit epsilon)
- Chuk (component of inhibitor of nuclear factor kappa B kinase complex)
- Pik3cd (phosphatidylinositol-4,5-bisphosphate 3-kinase, catalytic subunit delta)
- Cldn7 (claudin 7)
- Tradd (TNFRSF1A-associated via death domain)
- Nfkbia (NFKB inhibitor alpha)
- Cldn22 (claudin 22)
- Bad (BCL2-associated agonist of cell death)
- Cldn5 (claudin 5)
- Cldn8 (claudin 8)
- Tbk1 (TANK-binding kinase 1)
- Akt3 (AKT serine/threonine kinase 3)
- Sos2 (SOS Ras/Rho guanine nucleotide exchange factor 2)
- Traf3 (Tnf receptor-associated factor 3)
- Cldn6 (claudin 6)
- Scarb1 (scavenger receptor class B, member 1)
- Eif2s1 (eukaryotic translation initiation factor 2 subunit alpha)
- Mapk9 (mitogen-activated protein kinase 9)
- Socs3 (suppressor of cytokine signaling 3)
- Pias2 (protein inhibitor of activated STAT, 2)
- Stat3 (signal transducer and activator of transcription 3)
- Ppp2r2b (protein phosphatase 2, regulatory subunit B, beta)
- Eif2ak1 (eukaryotic translation initiation factor 2 alpha kinase 1)
- Psme3 (proteasome activator subunit 3)
- Mapk14 (mitogen activated protein kinase 14)
- Jak1 (Janus kinase 1)
- Eif2ak2 (eukaryotic translation initiation factor 2-alpha kinase 2)
- Akt2 (AKT serine/threonine kinase 2)
- Braf (B-Raf proto-oncogene, serine/threonine kinase)
- Irf9 (interferon regulatory factor 9)
- Tnf (tumor necrosis factor)
- Stat1 (signal transducer and activator of transcription 1)
- Hras (HRas proto-oncogene, GTPase)
- Cldn18 (claudin 18)
- Mavs (mitochondrial antiviral signaling protein)
- Cldn14 (claudin 14)
- Cldn19 (claudin 19)
- Pias1 (protein inhibitor of activated STAT, 1)
- Ifna4 (interferon, alpha 4)
- Irf3 (interferon regulatory factor 3)
